Organism: Homo sapiens
Source: Rat Genome Database disease ontology annotations (part 2 of 2)
Further genes annotated only to more specific terms: 822
Evidence codes: EXP inferred from experiment; IAGP association of genotype and phenotype; IEP expression pattern; IMP mutant phenotype; ISO sequence orthology; ISS sequence or structural similarity

Genes annotated directly, continued:
- KMT5B: IAGP from ClinVar PMID:25363768
- LAMC3: EXP from CTD PMID:21572417
- LAS1L: IAGP from ClinVar PMID:25741868
- LGALS13: EXP from CTD PMID:35663546
- LGALS14: EXP from CTD PMID:35663546
- LGALS16 (galectin 16): EXP from CTD PMID:35663546
- LOXL1: EXP from CTD PMID:35663546
- LOXL2: EXP from CTD PMID:35663546
- LOXL4: EXP from CTD PMID:35663546
- LRP1: EXP from CTD PMID:35663546
- LRRN3: EXP from CTD PMID:20678249
- LRRTM3: EXP from CTD PMID:20678249
- MACROD2: IAGP from ClinVar PMID:25741868
- MAGEA8: EXP from CTD PMID:35663546
- MAOA: IAGP PMID:24356376
- MARK2: IAGP from ClinVar PMID:25741868; IAGP from ClinVar PMID:39419027
- MAU2: IAGP from ClinVar PMID:25741868
- MBD5: IAGP PMID:23055267; IAGP PMID:23632792; IAGP from ClinVar PMID:25741868
- MBD6: IAGP PMID:23055267
- MECP2: IAGP from ClinVar PMID:25741868
- MED13: IAGP from ClinVar PMID:25741868
- MEF2C: EXP from CTD PMID:20412115; IAGP from ClinVar PMID:25741868; IAGP from ClinVar PMID:30763456
- MET: EXP from CTD PMID:35663546; ISS from MouseDO
- MIB1: IAGP from ClinVar PMID:25741868
- MIF: EXP from CTD PMID:30503813
- MIR181B1: ISO from CTD PMID:20868653
- MIR486-1: EXP from CTD PMID:20868653
- MMP9: IMP PMID:25466251; ISO PMID:25466251
- MPDZ: EXP from CTD PMID:35663546
- MTF1: IAGP from ClinVar PMID:25741868
- MTHFR: EXP from CTD PMID:35663546
- MTNR1A: EXP from CTD PMID:20657642
- MTNR1B: EXP from CTD PMID:20657642
- MTR: EXP from CTD PMID:35663546
- MTTP: EXP from CTD PMID:35663546
- MYH10: IAGP from ClinVar PMID:25741868
- MYT1L: IAGP from ClinVar PMID:25741868
- NAA15: IAGP from ClinVar PMID:25741868
- NALCN: IAGP from ClinVar; IAGP from ClinVar PMID:25741868
- NAT2: EXP from CTD PMID:35663546
- NBEA: IAGP from ClinVar PMID:25741868; ISS from MouseDO
- NCAM1: IAGP from ClinVar PMID:25137309
- NCOR1: IAGP from ClinVar PMID:25741868
- NEDD4L: IAGP from ClinVar PMID:25741868
- NEMF: EXP from CTD PMID:28191889
- NF1: IAGP from ClinVar PMID:28492532
- NFIB: IAGP from ClinVar PMID:25741868
- NINL: IAGP from ClinVar PMID:25741868
- NLGN3: IAGP from ClinVar PMID:25741868; ISO PMID:24773431; ISO PMID:28958035; 1 more
- NLGN4X: EXP from CTD PMID:18252227; IAGP from ClinVar PMID:25741868
- NOS1: EXP from CTD PMID:35663546
- NOS2: EXP from CTD PMID:35663546
- NOS3: EXP from CTD PMID:35663546
- NOTCH1: EXP from CTD PMID:35663546
- NOTCH2: EXP from CTD PMID:35663546
- NOTCH3: EXP from CTD PMID:35663546
- NOTCH4: EXP from CTD PMID:35663546
- NOTUM (notum, palmitoleoyl-protein carboxylesterase): EXP from CTD PMID:35663546
- NQO1: EXP from CTD PMID:35663546
- NQO2: EXP from CTD PMID:35663546
- NR2F1: IAGP from ClinVar PMID:25741868
- NR3C2: IAGP from ClinVar PMID:25741868; IAGP from ClinVar PMID:30763456
- NR4A2: IAGP from ClinVar; IAGP from ClinVar PMID:25741868
- NRDE2: IAGP from ClinVar PMID:25741868
- NRG2: IAGP from ClinVar PMID:25741868
- NRXN1: EXP from CTD PMID:18252227; IAGP from ClinVar PMID:19896112; IAGP from ClinVar PMID:25741868; 2 more
- NRXN2: EXP from CTD PMID:21424692; IAGP from ClinVar; ISS from MouseDO
- NRXN3: IAGP from ClinVar PMID:25741868
- NSUN2: EXP from CTD PMID:31209396
- NTRK2: IAGP from ClinVar PMID:25741868
- NTSR1: EXP from CTD PMID:24781735
- ODAD1: EXP from CTD PMID:35663546
- ODAD2: EXP from CTD PMID:35663546
- OPHN1: IAGP from ClinVar PMID:25741868
- OPRL1: IEP PMID:30519864
- OPRM1: IEP PMID:30519864; ISS from MouseDO
- OXTR: EXP from CTD PMID:20832055
- PAH: EXP from CTD PMID:31209396
- PAOX (polyamine oxidase): EXP from CTD PMID:35663546
- PAPPA2: EXP from CTD PMID:35663546
- PARD3: EXP from CTD PMID:35663546
- PARD3B: IAGP from ClinVar PMID:25741868
- PARD6B: EXP from CTD PMID:35663546
- PCDH19 (protocadherin 19): IAGP from ClinVar PMID:25741868
- PCDH9: EXP from CTD PMID:18252227
- PDS5A: IAGP from ClinVar PMID:25741868
- PER2: IAGP from ClinVar PMID:25741868
- PGAP2: IAGP from ClinVar PMID:25741868
- PHF2: IAGP from ClinVar PMID:25741868
- PHF21A: IAGP from ClinVar PMID:25741868
- PHF3: IAGP from ClinVar PMID:25741868
- PHIP (PHIP subunit of CUL4-Ring ligase complex): IAGP from ClinVar PMID:25741868
- PKP4: IAGP from ClinVar PMID:25741868
- PLCL1: IAGP from ClinVar PMID:25741868
- PLXNA3: IAGP from ClinVar PMID:25741868
- PLXNB3: IAGP from ClinVar PMID:25741868
- POGZ: IAGP from ClinVar; IAGP from ClinVar PMID:25741868; ISS from MouseDO
- POMT1: EXP from CTD PMID:35663546
- POMT2: EXP from CTD PMID:35663546
- PON2: EXP from CTD PMID:35663546
- PON3: EXP from CTD PMID:35663546
- POU3F2: IAGP from ClinVar PMID:25741868
- PPP1R7: IAGP from ClinVar PMID:25741868
- PPP2R1A: IAGP from ClinVar PMID:25741868
- PPP3CA: IAGP from ClinVar PMID:25741868
- PRG2: EXP from CTD PMID:35663546
- PRKCZ: EXP from CTD PMID:35663546
- PRNP: IAGP from ClinVar PMID:10581230
- PROK1: EXP from CTD PMID:35663546
- PSG1: EXP from CTD PMID:35663546
- PSG3: EXP from CTD PMID:35663546
- PSG4: EXP from CTD PMID:35663546
- PSG6: EXP from CTD PMID:35663546
- PSG7: EXP from CTD PMID:35663546
- PSG9: EXP from CTD PMID:35663546
- PTCHD1: EXP from CTD PMID:18252227; IAGP from ClinVar PMID:25741868
- PTEN: IAGP from ClinVar PMID:10866302; IAGP from ClinVar PMID:11886535; IAGP from ClinVar PMID:30763456; 1 more
- PTGES: EXP from CTD PMID:35663546
- PTGES2: EXP from CTD PMID:35663546
- PTGES3: EXP from CTD PMID:35663546
- PTGIS: EXP from CTD PMID:35663546
- PTGR1: EXP from CTD PMID:35663546
- PTGS1: EXP from CTD PMID:35663546
- PTPN11: IAGP from ClinVar PMID:25741868
- PTPN6: IAGP from ClinVar PMID:25741868
- PUM2: IAGP from ClinVar PMID:25741868
- QRICH1 (glutamine rich 1): IAGP from ClinVar PMID:25741868
- RAI1: EXP from CTD PMID:20981775
- RANBP17: IAGP from ClinVar; IAGP from ClinVar PMID:25741868
- RARB: EXP from CTD PMID:31209396
- RBFOX1: IAGP from ClinVar PMID:25741868
- RELN: EXP from CTD PMID:24781735
- RERE (arginine-glutamic acid dipeptide repeats): IAGP from ClinVar; IAGP from ClinVar PMID:25741868
- RFX3: IAGP from ClinVar PMID:25741868
- RIMS1: IAGP from ClinVar PMID:25741868
- RNASEH2B: IAGP from ClinVar PMID:16845400
- RNF135: IAGP from ClinVar PMID:30763456
- ROGDI: EXP from CTD PMID:31209396
- RSPH4A: EXP from CTD PMID:35663546
- RYR2: EXP from CTD PMID:21151189
- SATB1: IAGP from ClinVar PMID:25741868
- SBF1: IAGP from ClinVar PMID:30763456
- SCAF8: IAGP from ClinVar PMID:25741868
- SCFD2: IAGP from ClinVar PMID:25741868
- SCN1A: EXP from CTD PMID:21572417; ISS from MouseDO
- SCN2A: IAGP from ClinVar; IAGP from ClinVar PMID:25741868; ISS from MouseDO
- SCNN1A: EXP from CTD PMID:35663546
- SCNN1B: EXP from CTD PMID:35663546
- SCNN1G: EXP from CTD PMID:35663546
- SETD1B: IAGP from ClinVar PMID:25741868
- SETD2: IAGP from ClinVar PMID:25741868
- SETD5: ISO PMID:30655503
- SFSWAP (splicing factor SWAP): EXP from CTD PMID:24781735
- SGF29: EXP from CTD PMID:35663546
- SHANK2: IAGP from ClinVar; IAGP from ClinVar PMID:22346768; IAGP from ClinVar PMID:25741868; 3 more
- SHANK3 (SH3 and multiple ankyrin repeat domains 3): EXP from CTD PMID:17173049; IAGP from ClinVar PMID:17173049; IAGP from ClinVar PMID:25741868; 1 more
- SHH: IEP PMID:26691363 | severity, IEP PMID:21984201
- SIN3A: EXP from CTD PMID:27399968
- SKI (SKI proto-oncogene): IAGP from ClinVar PMID:25741868
- SLC12A2: IAGP from ClinVar PMID:25741868
- SLC12A7: EXP from CTD PMID:35663546
- SLC13A4: EXP from CTD PMID:35663546
- SLC16A1: EXP from CTD PMID:35663546
- SLC16A2: EXP from CTD PMID:24781735
- SLC19A1: EXP from CTD PMID:35663546
- SLC1A1: EXP from CTD PMID:31209396
- SLC1A4: EXP from CTD PMID:35663546
- SLC22A5: EXP from CTD PMID:35663546
- SLC25A12: IAGP from ClinVar PMID:25741868; IEP PMID:18180767
- SLC25A20: EXP from CTD PMID:35663546
- SLC25A25: EXP from CTD PMID:35663546
- SLC2A14: EXP from CTD PMID:35663546
- SLC2A3: EXP from CTD PMID:35663546
- SLC32A1: IAGP from ClinVar PMID:25741868
- SLC3A2: EXP from CTD PMID:35663546
- SLC6A1: IAGP from ClinVar PMID:22495306
- SLC6A4: EXP from CTD PMID:35663546; IAGP from ClinVar PMID:25741868; ISS from MouseDO
- SLC7A5: IAGP from ClinVar PMID:27912058; ISS from MouseDO
- SLC9A3: IAGP from ClinVar PMID:28492532
- SLCO1C1: EXP from CTD PMID:35663546
- SLCO2A1: EXP from CTD PMID:35663546
- SMARCA2: IAGP from ClinVar PMID:25741868
- SMARCB1 (SWI/SNF related BAF chromatin remodeling complex subunit B1): IAGP from ClinVar PMID:25741868
- SMARCC1: IAGP from ClinVar PMID:25741868
- SNTG2: EXP from CTD PMID:20808228
- SOX5: EXP from CTD PMID:20808228; IAGP from ClinVar PMID:25741868
- SOX9 (SRY-box transcription factor 9): EXP from CTD PMID:20868653
- SPEN: IAGP from ClinVar PMID:25741868
- SPTAN1: IAGP from ClinVar PMID:25741868
- SRCAP: IAGP from ClinVar PMID:25741868
- SRSF1: IAGP from ClinVar PMID:25741868
- SRSF11: IAGP from ClinVar PMID:25741868; IEP PMID:24007566
- STS: EXP from CTD PMID:35663546
- STXBP1: IAGP from ClinVar PMID:23858467
- STXBP5: IAGP from ClinVar PMID:25741868
- SULF1: EXP from CTD PMID:35663546
- SULF2: EXP from CTD PMID:35663546
- SULT1B1: EXP from CTD PMID:35663546
- SULT1C2: EXP from CTD PMID:35663546
- SULT1C3: EXP from CTD PMID:35663546
- SULT2B1: EXP from CTD PMID:35663546
- SUOX: EXP from CTD PMID:35663546
- SYN1: EXP from CTD PMID:35663546; IAGP from ClinVar PMID:25741868; ISS from MouseDO
- TAC3: EXP from CTD PMID:35663546
- TAF1: IAGP from ClinVar PMID:25741868
- TANC2: IAGP from ClinVar; IAGP from ClinVar PMID:25741868
- TBL1X (transducin beta like 1 X-linked): EXP from CTD PMID:22050706
- TCF12: IAGP from ClinVar PMID:23354436
- TCF20: IAGP from ClinVar PMID:25741868; ISS from MouseDO
- TET1 (tet methylcytosine dioxygenase 1): EXP from CTD PMID:25290267
- TET3: EXP from CTD PMID:25290267
- TFRC: EXP from CTD PMID:35663546
- THOC2 (THO complex subunit 2): IAGP from ClinVar PMID:25741868
- TJP1: EXP from CTD PMID:35663546
- TJP2: EXP from CTD PMID:35663546
- TJP3: EXP from CTD PMID:35663546
- TM9SF4 (transmembrane 9 superfamily member 4): IAGP from ClinVar PMID:25741868
- TNRC6B: IAGP from ClinVar; IAGP from ClinVar PMID:25741868
- TOP2B: IAGP from ClinVar PMID:28343847
- TP53I3: EXP from CTD PMID:35663546
- TPMT: EXP from CTD PMID:35663546
- TPST1: EXP from CTD PMID:35663546
- TPST2: EXP from CTD PMID:35663546
- TRIM64B: EXP from CTD PMID:35663546
- TRIO: IAGP from ClinVar PMID:25741868
- TRIP11 (thyroid hormone receptor interactor 11): IAGP from ClinVar PMID:25741868
- TRPC4: IAGP from ClinVar PMID:25741868
- TRPM7 (transient receptor potential cation channel subfamily M member 7): IAGP from ClinVar PMID:25741868
- TSC2: IAGP from ClinVar PMID:21572417; IAGP from ClinVar PMID:23514105; IAGP from ClinVar PMID:25741868; 3 more
- TSHZ3: EXP from CTD PMID:27668656; ISS from MouseDO
- TXNRD1: EXP from CTD PMID:35663546
- TXNRD2: EXP from CTD PMID:35663546
- UBA6 (ubiquitin like modifier activating enzyme 6): IAGP from ClinVar PMID:25741868
- UBN2: IAGP from ClinVar PMID:25741868
- UGT1A1 (UDP glucuronosyltransferase family 1 member A1): EXP from CTD PMID:35663546
- UGT1A10 (UDP glucuronosyltransferase family 1 member A10): EXP from CTD PMID:35663546
- UGT1A6: EXP from CTD PMID:35663546
- UGT1A8: EXP from CTD PMID:35663546
- UGT2A1 (UDP glucuronosyltransferase family 2 member A1 complex locus): EXP from CTD PMID:35663546
- UGT2A3: EXP from CTD PMID:35663546
- UGT2B10: EXP from CTD PMID:35663546
- UGT2B11: EXP from CTD PMID:35663546
- UGT2B15: EXP from CTD PMID:35663546
- UGT2B4: EXP from CTD PMID:35663546
- UGT2B7: EXP from CTD PMID:35663546
- UNC5B: IAGP from ClinVar PMID:25741868
- UNC79: IAGP from ClinVar PMID:25741868
- UNC80 (unc-80 subunit of NALCN channel complex): EXP from CTD PMID:28191889
- UPP2: EXP from CTD PMID:21151189
- USH2A: EXP from CTD PMID:31209396
- VCL (vinculin): EXP from CTD PMID:35663546
- VDR: susceptibility, IAGP PMID:26073892; IAGP PMID:27155524
- VWF: EXP from CTD PMID:35663546
- WDFY3: IAGP from ClinVar PMID:25741868; ISS from MouseDO
- WWOX (WW domain containing oxidoreductase): IAGP from ClinVar PMID:25741868
- XAGE3: EXP from CTD PMID:35663546
- ZBTB20: IAGP from ClinVar PMID:25741868
- ZFHX3: IAGP from ClinVar PMID:25741868
- ZMIZ1: IAGP from ClinVar PMID:25741868
- ZNF148: IAGP from ClinVar PMID:25741868
- ZNF827: IAGP from ClinVar PMID:25741868

Genes annotated directly: IAGP from ClinVar (39):
BAZ2B, KCNK9, DMXL2, ATP10A, ARIH2, UPF2, JMJD1C, ZNF716, CACNB2, MCM3AP, KCNS3, CLSTN3, LAMB1, RPS6KA2, ELP4, PAFAH1B3, TUB, PAX5, THBS1, TRANK1, SYNCRIP, DST, SLITRK5, SMC3, WDR93,
TSLIG3C, STARD9, ADNP, PTPRT, RRP8, C9orf72, SDK1, BIRC6, SMG9, ACACB, GRM5, SPG11, MYT1, SATB2

Genes annotated directly: ISS from MouseDO (40):
- MT-ND6 (mitochondrially encoded NADH dehydrogenase 6)
- CREBBP (CREB binding lysine acetyltransferase)
- TAFA3 (TAFA chemokine like family member 3)
- SH3RF2 (SH3 domain containing ring finger 2)
- GPRASP2 (G protein-coupled receptor associated sorting protein 2)
- TBX1 (T-box transcription factor 1)
- GRIN1 (glutamate ionotropic receptor NMDA type subunit 1)
- TMPRSS9 (transmembrane serine protease 9)
- SYN2 (synapsin II)
- SLC9A9 (solute carrier family 9 member A9)
- BRINP1 (BMP/retinoic acid inducible neural specific 1)
- NEXMIF (neurite extension and migration factor)
- JAKMIP1 (janus kinase and microtubule interacting protein 1)
- NSF (N-ethylmaleimide sensitive factor, vesicle fusing ATPase)
- CADPS2 (calcium dependent secretion activator 2)
- SYN3 (synapsin III)
- NRCAM (neuronal cell adhesion molecule)
- EXT1 (exostosin glycosyltransferase 1)
- VRK3 (VRK serine/threonine kinase 3)
- BCKDK (branched chain keto acid dehydrogenase kinase)
- EIF4EBP2 (eukaryotic translation initiation factor 4E binding protein 2)
- MAPK1 (mitogen-activated protein kinase 1)
- DLGAP4 (DLG associated protein 4)
- NRP2 (neuropilin 2)
- ELP2 (elongator acetyltransferase complex subunit 2)
- PREX1 (phosphatidylinositol-3,4,5-trisphosphate dependent Rac exchange factor 1)
- PIANP (PILR alpha associated neural protein)
- CTNNB1 (catenin beta 1)
- PDGFRB (platelet derived growth factor receptor beta)
- ARHGAP32 (Rho GTPase activating protein 32)
- CHRNB2 (cholinergic receptor nicotinic beta 2 subunit)
- NLGN1 (neuroligin 1)
- EIF4E (eukaryotic translation initiation factor 4E)
- TSC1 (TSC complex subunit 1)
- FRMD5 (FERM domain containing 5)
- PRICKLE1 (prickle planar cell polarity protein 1)
- TBR1 (T-box brain transcription factor 1)
- ARHGEF10 (Rho guanine nucleotide exchange factor 10)
- PAK2 (p21 (RAC1) activated kinase 2)
- LRFN2 (leucine rich repeat and fibronectin type III domain containing 2)

Shown not to apply (2):
- HOXA1 (homeobox A1)
- SLC25A12 : no association, IAGP PMID:17151801

Disease: autism spectrum disorder
A pervasive developmental disorder that is a spectrum of psychological conditions. The disease has symptom widespread abnormalities of social interactions and communication, has symptom severely restricted interests and has symptom highly repetitive behavior.
Identifier: DOID:0060041
Synonyms: ASD; Autism Spectrum Disorders
Parent terms: is a pervasive developmental disorder
Child terms with annotated genes: Asperger syndrome (5); intellectual developmental disorder with autistic features and language delay, with or without seizures (1); autistic disorder (1073); Luscan-Lumish Syndrome (1)
